Organism: Homo sapiens
Source: INOH, ConsensusPathDB

Genes (82):
- AKT1 (AKT serine/threonine kinase 1)
- AKT1S1 (AKT1 substrate 1)
- AKT2 (AKT serine/threonine kinase 2)
- AKT3 (AKT serine/threonine kinase 3)
- BAD (BCL2 associated agonist of cell death)
- EIF4A1 (eukaryotic translation initiation factor 4A1)
- EIF4A2 (eukaryotic translation initiation factor 4A2)
- EIF4E (eukaryotic translation initiation factor 4E)
- EIF4EBP1 (eukaryotic translation initiation factor 4E binding protein 1)
- EIF4G1 (eukaryotic translation initiation factor 4 gamma 1)
- EIF4G3 (eukaryotic translation initiation factor 4 gamma 3)
- ELK1 (ETS transcription factor ELK1)
- FKBP1A (FKBP prolyl isomerase 1A)
- FKBP8 (FKBP prolyl isomerase 8)
- FOXO1 (forkhead box O1)
- FOXO3 (forkhead box O3)
- FOXO4 (forkhead box O4)
- FOXO6 (forkhead box O6)
- GRB2 (growth factor receptor bound protein 2)
- GSK3B (glycogen synthase kinase 3 beta)
- GYS1 (glycogen synthase 1)
- GYS2 (glycogen synthase 2)
- HRAS (HRas proto-oncogene, GTPase)
- INS (insulin)
- INSR (insulin receptor)
- IRS1 (insulin receptor substrate 1)
- IRS2 (insulin receptor substrate 2)
- IRS4 (insulin receptor substrate 4)
- KRAS (KRas proto-oncogene, GTPase)
- MAP2K1 (mitogen-activated protein kinase kinase 1)
- MAP2K2 (mitogen-activated protein kinase kinase 2)
- MAPK1 (mitogen-activated protein kinase 1)
- MAPK3 (mitogen-activated protein kinase 3)
- MAPKAP1 (MAPK associated protein 1)
- MLST8 (MTOR associated protein MLST8)
- MTOR (mechanistic target of rapamycin kinase)
- NRAS (NRAS proto-oncogene, GTPase)
- PDPK1 (3-phosphoinositide dependent protein kinase 1)
- PIK3CA (phosphatidylinositol-4,5-bisphosphate 3-kinase catalytic subunit alpha)
- PIK3CB (phosphatidylinositol-4,5-bisphosphate 3-kinase catalytic subunit beta)
- PIK3CD (phosphatidylinositol-4,5-bisphosphate 3-kinase catalytic subunit delta)
- PIK3R1 (phosphoinositide-3-kinase regulatory subunit 1)
- PIK3R2 (phosphoinositide-3-kinase regulatory subunit 2)
- PPP2R1A (protein phosphatase 2 scaffold subunit Aalpha)
- PPP2R1B (protein phosphatase 2 scaffold subunit Abeta)
- PPP2R2B (protein phosphatase 2 regulatory subunit Bbeta)
- PPP2R2C (protein phosphatase 2 regulatory subunit Bgamma)
- PPP2R3A (protein phosphatase 2 regulatory subunit B''alpha)
- PPP2R3B (protein phosphatase 2 regulatory subunit B''beta)
- PPP2R5A (protein phosphatase 2 regulatory subunit B'alpha)
- PPP2R5B (protein phosphatase 2 regulatory subunit B'beta)
- PPP2R5C (protein phosphatase 2 regulatory subunit B'gamma)
- PPP2R5D (protein phosphatase 2 regulatory subunit B'delta)
- PPP2R5E (protein phosphatase 2 regulatory subunit B'epsilon)
- PRKAA1 (protein kinase AMP-activated catalytic subunit alpha 1)
- PRKAA2 (protein kinase AMP-activated catalytic subunit alpha 2)
- PRKAB1 (protein kinase AMP-activated non-catalytic subunit beta 1)
- PRKAB2 (protein kinase AMP-activated non-catalytic subunit beta 2)
- PRKAG1 (protein kinase AMP-activated non-catalytic subunit gamma 1)
- PRKAG2 (protein kinase AMP-activated non-catalytic subunit gamma 2)
- PRKAG3 (protein kinase AMP-activated non-catalytic subunit gamma 3)
- PTEN (phosphatase and tensin homolog)
- PTPA (protein phosphatase 2 phosphatase activator)
- RHEB (Ras homolog, mTORC1 binding)
- RICTOR (RPTOR independent companion of MTOR complex 2)
- RPS6 (ribosomal protein S6)
- RPS6KB1 (ribosomal protein S6 kinase B1)
- RPTOR (regulatory associated protein of MTOR complex 1)
- SFN (stratifin)
- SHC1 (SHC adaptor protein 1)
- SHC2 (SHC adaptor protein 2)
- SHC3 (SHC adaptor protein 3)
- SOS1 (SOS Ras/Rac guanine nucleotide exchange factor 1)
- SOS2 (SOS Ras/Rho guanine nucleotide exchange factor 2)
- TSC1 (TSC complex subunit 1)
- TSC2 (TSC complex subunit 2)
- YWHAB (tyrosine 3-monooxygenase/tryptophan 5-monooxygenase activation protein beta)
- YWHAE (tyrosine 3-monooxygenase/tryptophan 5-monooxygenase activation protein epsilon)
- YWHAG (tyrosine 3-monooxygenase/tryptophan 5-monooxygenase activation protein gamma)
- YWHAH (tyrosine 3-monooxygenase/tryptophan 5-monooxygenase activation protein eta)
- YWHAQ (tyrosine 3-monooxygenase/tryptophan 5-monooxygenase activation protein theta)
- YWHAZ (tyrosine 3-monooxygenase/tryptophan 5-monooxygenase activation protein zeta)

Pathway: insulin Mam
